Set: PMC7300082-41598 2020 66556 MOESM11 ESM.xlsx-Supplementary Table 10-NFIL3 NFIL3
Species: Homo sapiens
Database: Enrichr library Rummagene transcription factors
Study: PMC7300082
Set type: gene sets mined from supplementary tables of open-access papers
Resource: https://rummagene.com/

Genes (44):
ALDH18A1 ATF3 BASP1 CACNA1H CALR CCT5 CDK2 CETN2 CHD5 CPEB2 CRAT CTSE EPCAM EZH2 FDXR FUT8 GPX5 H2AC25 HMGCS1 IGF2 IL2RA IL7 ILF3 INSIG1 ITGB1BP1
KLC1 LCLAT1 LCP2 MAGIX MAP1B MDK MYL1 OR2F2 PDHA2 PLIN2 PRSS23 RNF4 SLC25A11 SLC26A2 TJP3 TK1 TNFSF9 VNN1 ZW10
